Compound: ibuprofen
Species: Mus musculus
Database: DrugCentral

Targets (4):
- Ptgds (prostaglandin D2 synthase (brain)): pIC50 4.89; enzyme
- Ptgs2 (prostaglandin-endoperoxide synthase 2): pIC50 6.07; enzyme
- Slc22a20 (solute carrier family 22 (organic anion transporter), member 20): pKi 5.96; transporter
- Slc22a6 (solute carrier family 22 (organic anion transporter), member 6): pKi 5.33; transporter
